Organism: Homo sapiens
Source: GenCC gene-disease validity submissions

Genes (1):
- BCKDK: strong (autosomal recessive, Ambry Genetics); definitive (autosomal recessive, ClinGen) PMID:8064409 PMID:16875466; strong (autosomal recessive, Labcorp Genetics (formerly Invitae)) PMID:16875466 PMID:22956686; supportive (autosomal recessive, Orphanet) PMID:22956686; 1 more

Disease: branched-chain keto acid dehydrogenase kinase deficiency
Identifier: MONDO:0013970
